RPL23A (Homo sapiens): relations recorded in curated interaction databases (part 1 of 2)

RPL23A interacts with AAR2 (BioGRID) [PMID 28515276]; ABT1 (BioGRID) [PMID 33961781]; ACE2 (BioGRID) [PMID 36057605]; ACO2 (BioGRID) [PMID 27684187]; ACTC1 (BioGRID) [PMID 30890647]; AGO1 (IntAct) [PMID 17932509]; AGO2 (IntAct) [PMID 17932509]; AGR2 (BioGRID) [PMID 30575818]; AHNAK (IntAct/BioGRID) [PMID 30021884]; AIMP1 (BioGRID) [PMID 22863883]; ANLN (BioGRID) [PMID 31586073]; APP (BIND); ARAF (BioGRID) [PMID 29777862]; ARIH2 (BioGRID) [PMID 31253590]; ARPC1B (BioGRID) [PMID 36380368]; ASH1L (BioGRID) [PMID 33961781]; ATF2 (BIND) [PMID 15546613]; ATG13 (BioGRID) [PMID 35271311]; ATG5 (BioGRID) [PMID 33024031]; ATXN2L (BioGRID) [PMID 24981860]; AURKB (BioGRID) [PMID 31586073]; BAG1 (BioGRID) [PMID 34428256]; BAG5 (BioGRID) [PMID 32850835]; BAP1 (BioGRID) [PMID 35446349]; BCAR3 (IntAct) [PMID 17353931].
RPL23A interacts with BCR (IntAct) [PMID 31585087]; BIRC3 (BioGRID) [PMID 30948266]; BMP4 (BioGRID) [PMID 27684187]; BMS1 (BioGRID) [PMID 33961781]; BRCA1 (BioGRID) [PMID 26831064]; BRD4 (BioGRID) [PMID 31239290]; BRIX1 (BioGRID) [PMID 33961781]; BTF3 (BioGRID) [PMID 33644029]; BTRC (BioGRID) [PMID 36199071]; C1QBP (BioGRID) [PMID 32877691]; C1orf131 (BioGRID) [PMID 26472760]; C8orf33 (BioGRID) [PMID 33961781]; CALCOCO2 (BioGRID) [PMID 33545068]; CAND1 (IntAct/BioGRID) [PMID 21145461]; CAPRIN1 (BioGRID) [PMID 35271311]; CAPZB (BioGRID) [PMID 35271311]; CAVIN1 (BioGRID) [PMID 35831314]; CAVIN2 (BioGRID) [PMID 35831314]; CBX4 (BioGRID) [PMID 24981860]; CCAT1 (BioGRID) [PMID 34431227]; CCDC137 (BioGRID) [PMID 33961781]; CCDC86 (BioGRID) [PMID 33961781]; CCNF (BioGRID) [PMID 36114006]; CD81 (BioGRID) [PMID 23463506]; CDC5L (BioGRID) [PMID 33961781].
RPL23A interacts with CDH1 (BioGRID) [PMID 25468996]; CDK13 (BioGRID) [PMID 33961781]; CDK2 (BioGRID) [PMID 21319273]; CDK7 (BioGRID) [PMID 36042349]; CDK9 (BioGRID) [PMID 26209609]; CEBPA (BIND) [PMID 15588942]; CEBPD (BIND) [PMID 15588942]; CEBPE (BIND) [PMID 15588942]; CEP135 (IntAct) [PMID 35709258]; CEP250 (BioGRID) [PMID 23443559]; CEP63 (IntAct) [PMID 35709258]; CEP76 (BioGRID) [PMID 23443559]; CFTR (IntAct) [PMID 36012204]; CHD3 (BioGRID) [PMID 28977666]; CHD4 (BioGRID) [PMID 28977666]; CHMP4B (BioGRID) [PMID 31586073]; CIT (BioGRID) [PMID 31586073]; CMSS1 (BioGRID) [PMID 33961781]; CMTR1 (BioGRID) [PMID 30320910]; CNBP (IntAct/BioGRID) [PMID 17353931]; COPS5 (IntAct/BioGRID) [PMID 21145461]; CPSF7 (BioGRID) [PMID 24981860]; CREBBP (BIND) [PMID 15619633]; CRY1 (IntAct) [PMID 23133559]; CTBP1 (IntAct) [PMID 31041561].
RPL23A interacts with CTCF (BioGRID) [PMID 33961781, 35271311]; CTNNB1 (BioGRID) [PMID 27684187]; CTPS2 (IntAct/BioGRID) [PMID 21988832]; CTTN (BioGRID) [PMID 34133714]; CUL1 (IntAct/BioGRID) [PMID 21145461]; CUL2 (IntAct/BioGRID) [PMID 21145461]; CUL3 (IntAct/BioGRID) [PMID 21145461, 35563538]; CUL4A (IntAct/BioGRID) [PMID 21145461]; CUL4B (IntAct/BioGRID) [PMID 21145461]; CUL5 (IntAct/BioGRID) [PMID 21145461]; CUL7 (BioGRID) [PMID 24711643]; CYLD (BioGRID) [PMID 27591049]; DARS1 (BioGRID) [PMID 22863883]; DAXX (BioGRID) [PMID 33961781]; DCAF1 (BioGRID) [PMID 33961781]; DCAF13 (BioGRID) [PMID 24981860]; DCUN1D1 (IntAct/BioGRID) [PMID 21145461]; DDRGK1 (BioGRID) [PMID 32807901]; DDX10 (IntAct/BioGRID) [PMID 30021884, 33961781]; DDX18 (BioGRID) [PMID 33961781]; DDX21 (BioGRID) [PMID 33961781, 35271311]; DDX24 (BioGRID) [PMID 33961781]; DDX27 (BioGRID) [PMID 33961781]; DDX31 (BioGRID) [PMID 33961781]; DDX42 (BioGRID) [PMID 24981860].
RPL23A interacts with DDX55 (BioGRID) [PMID 33961781]; DDX56 (IntAct/BioGRID) [PMID 17353931, 24981860, 33961781]; DDX6 (IntAct/BioGRID) [PMID 26184334, 35271311]; DGCR8 (BioGRID) [PMID 33961781]; DHX30 (BioGRID) [PMID 33961781]; DHX36 (BioGRID) [PMID 33961781]; DHX57 (BioGRID) [PMID 33961781]; DIMT1 (BioGRID) [PMID 22863883]; DKC1 (BioGRID) [PMID 33961781]; DNAJC2 (BioGRID) [PMID 35271311]; DNAJC9 (BioGRID) [PMID 35831314]; DNMT1 (BIND) [PMID 15688037]; DNMT3A (BIND) [PMID 15688037]; DNMT3B (BIND) [PMID 15688037]; DOT1L (BioGRID) [PMID 35850772]; DRG1 (BioGRID) [PMID 35271311]; DUX4 (IntAct/BioGRID) [PMID 26816005]; E2F1 (BIND) [PMID 10766737, 11799067]; E2F2 (BIND) [PMID 10766737]; E2F3 (BIND) [PMID 10766737]; E2F4 (BIND) [PMID 10766737, 11799067, 15525513, 15782160]; ECT2 (BioGRID) [PMID 31586073]; EED (BioGRID) [PMID 24457600]; EEF1A1 (BioGRID) [PMID 22939629]; EEF1E1 (BioGRID) [PMID 22863883].
RPL23A interacts with EFTUD2 (BioGRID) [PMID 28515276]; EIF2S3 (BioGRID) [PMID 35271311]; EIF3B (BioGRID) [PMID 35271311]; EIF3CL (BioGRID) [PMID 22863883]; EIF3D (BioGRID) [PMID 22863883]; EIF3E (IntAct/BioGRID) [PMID 26496610]; EIF4B (BioGRID) [PMID 29228324]; EIF5 (BioGRID) [PMID 35271311]; EIF5A (BioGRID) [PMID 24981860, 29712776]; ELAVL2 (BioGRID) [PMID 33961781]; ELP3 (BIND) [PMID 15616580]; EMC4 (BioGRID) [PMID 27342126]; EMC9 (BioGRID) [PMID 35271311]; ENY2 (BioGRID) [PMID 35271311]; EPRS1 (BioGRID) [PMID 22863883]; ESR1 (IntAct/BioGRID) [PMID 21182205]; ESR2 (IntAct) [PMID 21182203]; EZH2 (BioGRID) [PMID 36517590]; FAM111A (BioGRID) [PMID 33961781]; FAM76B (BioGRID) [PMID 24981860]; FANCD2 (BioGRID) [PMID 31180492]; FAU (IntAct/BioGRID) [PMID 22939629, 25901680, 29143818]; FBP1 (BioGRID) [PMID 32041737]; FBXW7 (BioGRID) [PMID 33658012]; FGFR1 (IntAct) [PMID 31585087].
RPL23A interacts with FMR1 (IntAct) [PMID 31413325]; FN1 (IntAct/BioGRID) [PMID 19738201]; FNTA (BioGRID) [PMID 33961781]; FNTB (BioGRID) [PMID 33961781]; FOLR1 (BioGRID) [PMID 34185411]; FOXO1 (BioGRID) [PMID 36964488]; FTSJ3 (BioGRID) [PMID 33961781]; FUS (IntAct) [PMID 27460707]; FZR1 (BioGRID) [PMID 33306668]; G3BP2 (BioGRID) [PMID 35271311]; GABARAP (IntAct) [PMID 20562859]; GABARAPL1 (IntAct) [PMID 20562859]; GABARAPL2 (IntAct) [PMID 20562859]; GADD45GIP1 (BioGRID) [PMID 33961781]; GCG (BioGRID) [PMID 30713523]; GFM1 (BioGRID) [PMID 26344197]; GGACT (BioGRID) [PMID 33961781]; GLYR1 (BioGRID) [PMID 33961781]; GNL2 (BioGRID) [PMID 26203195, 33961781]; GPC1 (BioGRID) [PMID 27576135]; GRB2 (IntAct) [PMID 12577067]; GRB7 (IntAct/BioGRID) [PMID 31980649]; GRSF1 (BioGRID) [PMID 32877691]; GRWD1 (BioGRID) [PMID 29991511]; GSPT1 (BioGRID) [PMID 35271311].
RPL23A interacts with GTPBP4 (BioGRID) [PMID 33961781]; GZF1 (BioGRID) [PMID 33961781]; H1-10 (BioGRID) [PMID 24981860]; H1-4 (BioGRID) [PMID 33961781]; H1-5 (BioGRID) [PMID 33961781]; H2AC11 (BioGRID) [PMID 33961781]; H2AC13 (BioGRID) [PMID 33961781]; H2AC15 (BioGRID) [PMID 33961781]; H2AC16 (BioGRID) [PMID 33961781]; H2AC17 (BioGRID) [PMID 33961781]; H2AC21 (BioGRID) [PMID 33961781]; H2AX (IntAct/BioGRID) [PMID 28514442]; H2BC12L (IntAct/BioGRID) [PMID 30021884]; H2BC9 (IntAct/BioGRID) [PMID 30021884]; H3-4 (BIND) [PMID 15619633, 16025112]; H4C1 (BIND/BioGRID) [PMID 15688037, 30804502]; H4C11 (BIND/BioGRID) [PMID 15688037, 30804502]; H4C12 (BIND/BioGRID) [PMID 15688037, 30804502]; H4C13 (BIND/BioGRID) [PMID 15688037, 30804502]; H4C14 (BIND/BioGRID) [PMID 15688037, 30804502]; H4C15 (BIND/BioGRID) [PMID 15688037, 30804502]; H4C16 (BIND/BioGRID) [PMID 15688037, 30804502]; H4C2 (BIND/BioGRID) [PMID 15688037, 30804502]; H4C3 (BIND/BioGRID) [PMID 15688037, 30804502]; H4C4 (BIND/BioGRID) [PMID 15688037, 30804502].
RPL23A interacts with H4C5 (BIND/BioGRID) [PMID 15688037, 30804502]; H4C6 (BIND/BioGRID) [PMID 15688037, 30804502]; H4C8 (BIND/BioGRID) [PMID 15688037, 30804502]; H4C9 (BIND/BioGRID) [PMID 15688037, 30804502]; HDAC1 (BIND) [PMID 15619633, 15688037]; HDAC2 (BIND) [PMID 15619633]; HDAC3 (BIND) [PMID 15619633]; HDAC4 (BIND) [PMID 15619633]; HDAC5 (BIND) [PMID 15619633]; HDAC6 (BioGRID) [PMID 35676659]; HERC3 (BioGRID) [PMID 35637966]; HERC5 (BioGRID) [PMID 33961781]; HES1 (BIND) [PMID 15546612]; HEXIM1 (IntAct/BioGRID) [PMID 24981860, 29845934]; HLA-B (IntAct) [PMID 17353931]; HMGB1 (IntAct/BioGRID) [PMID 29721183]; HMGB2 (BioGRID) [PMID 35271311]; HMGN2 (IntAct/BioGRID) [PMID 30021884]; HNRNPK (IntAct) [PMID 16518874]; HNRNPM (BioGRID) [PMID 22939629]; HNRNPU (IntAct/BioGRID) [PMID 22863883, 22939629, 26496610]; HSP90AA1 (BioGRID) [PMID 22939629]; HSPA1A (BioGRID) [PMID 32687490]; HSPA1B (BioGRID) [PMID 32687490]; HSPA7 (BioGRID) [PMID 32687490].
RPL23A interacts with IARS1 (BioGRID) [PMID 22863883]; ICAM1 (BioGRID) [PMID 23463506]; IGF2BP3 (BioGRID) [PMID 22863883]; IGSF8 (BioGRID) [PMID 23463506]; IKBKE (IntAct) [PMID 17353931]; IKZF1 (BioGRID) [PMID 35583604]; IKZF3 (BioGRID) [PMID 35583604]; ILF2 (BioGRID) [PMID 22939629]; ILF3 (BioGRID) [PMID 22751105, 22939629, 35271311]; INO80B (BioGRID) [PMID 28561026]; INS (BioGRID) [PMID 32457219]; IPO5 (BioGRID/HPRD) [PMID 9687515, 11682607]; IPO7 (BioGRID/HPRD) [PMID 9687515, 11682607]; IPO8 (BioGRID) [PMID 11682607]; ISG15 (BioGRID) [PMID 33024031]; ITFG1 (BioGRID) [PMID 25437307]; ITGA4 (BioGRID) [PMID 22623428]; JADE1 (IntAct/BioGRID) [PMID 24981860, 26919559]; JUN (BIND/IntAct) [PMID 15546613, 25609649]; KAT2B (BIND) [PMID 15616580]; KDR (IntAct) [PMID 31585087]; KIF11 (IntAct/BioGRID) [PMID 26496610]; KIF14 (BioGRID) [PMID 31586073]; KIF20A (BioGRID) [PMID 31586073]; KIF23 (BioGRID) [PMID 31586073].
RPL23A interacts with KMT5A (IntAct/BioGRID) [PMID 24981860]; KMT5C (IntAct/BioGRID) [PMID 24981860]; KNOP1 (BioGRID) [PMID 33961781]; KRAS (BioGRID) [PMID 27684187]; KRI1 (BioGRID) [PMID 33961781]; KRR1 (BioGRID) [PMID 33961781]; KRT25 (BIND) [PMID 15546612]; L1TD1 (IntAct) [PMID 25702638]; LARP7 (BioGRID) [PMID 26725010, 29845934, 33961781]; LIN28A (IntAct/BioGRID) [PMID 24981860, 34816099]; LOXL2 (BioGRID) [PMID 31409639]; LRRC59 (BioGRID) [PMID 32788342]; LRRK2 (IntAct) [PMID 24725412, 31046837]; LRSAM1 (IntAct) [PMID 27615052]; LYAR (IntAct/BioGRID) [PMID 17353931, 26203195]; MAGEB2 (IntAct/BioGRID) [PMID 17353931, 33961781]; MAP1LC3B (IntAct) [PMID 20562859]; MAP2 (BioGRID) [PMID 22863883]; MAPKAP1 (IntAct) [PMID 21045808]; MAPT (IntAct) [PMID 26269332, 35063084]; MCC (IntAct) [PMID 17353931]; MCM2 (BioGRID) [PMID 25963833]; MDM2 (BioGRID) [PMID 26203195]; MECP2 (BIND) [PMID 14633992]; MEN1 (BioGRID) [PMID 35850772].
RPL23A interacts with MEPCE (BioGRID) [PMID 24981860, 29845934]; METAP2 (BioGRID) [PMID 35271311]; METTL17 (BioGRID) [PMID 24981860]; MICALL2 (BioGRID) [PMID 36307841]; MKRN1 (BioGRID) [PMID 31640799]; MKRN4P (BioGRID) [PMID 33961781]; MOSPD2 (IntAct) [PMID 29858488]; MPHOSPH10 (BioGRID) [PMID 33961781]; MRM3 (BioGRID) [PMID 33961781]; MRPL13 (BioGRID) [PMID 33961781]; MRPL15 (BioGRID) [PMID 26344197, 33961781]; MRPL16 (BioGRID) [PMID 26344197]; MRPL17 (BioGRID) [PMID 33961781]; MRPL18 (BioGRID) [PMID 33961781]; MRPL2 (BioGRID) [PMID 33961781]; MRPL23 (BioGRID) [PMID 33961781]; MRPL28 (BioGRID) [PMID 33961781]; MRPL32 (BioGRID) [PMID 33961781]; MRPL35 (BioGRID) [PMID 33961781]; MRPL46 (BioGRID) [PMID 33961781]; MRPL48 (BioGRID) [PMID 33961781]; MRPL52 (BioGRID) [PMID 33961781]; MRPL55 (BioGRID) [PMID 33961781]; MRPL57 (BioGRID) [PMID 33961781]; MRPL9 (BioGRID) [PMID 33961781].
RPL23A interacts with MRPS10 (BioGRID) [PMID 26344197, 33961781]; MRPS14 (BioGRID) [PMID 33961781]; MRPS18A (BioGRID) [PMID 33961781]; MRPS18C (BioGRID) [PMID 33961781]; MRPS24 (BioGRID) [PMID 33961781]; MRPS25 (BioGRID) [PMID 33961781]; MRPS26 (BioGRID) [PMID 33961781]; MRPS30 (BioGRID) [PMID 33961781]; MRPS33 (BioGRID) [PMID 33961781]; MRPS35 (BioGRID) [PMID 33961781]; MRPS7 (BioGRID) [PMID 26344197]; MRTO4 (BioGRID) [PMID 21048991]; MTF1 (BioGRID) [PMID 28416769]; MTOR (IntAct/BioGRID) [PMID 21045808]; MYBBP1A (BioGRID) [PMID 22939629, 33961781]; MYC (BioGRID) [PMID 29467282, 35013218, 36424410]; MYCN (BioGRID) [PMID 35013218]; NAP1L1 (IntAct/BioGRID) [PMID 23414517, 33961781, 34133714]; NAP1L4 (BioGRID) [PMID 33961781]; NAT10 (BioGRID) [PMID 33961781]; NCAPH (BioGRID) [PMID 35271311]; NCBP1 (IntAct) [PMID 32960270]; NCBP2 (IntAct) [PMID 32960270]; NCL (BioGRID) [PMID 27049334, 33961781]; NDC80 (IntAct/BioGRID) [PMID 24981860].
RPL23A interacts with NDN (BioGRID) [PMID 32529326]; NEDD8 (IntAct/BioGRID) [PMID 21145461]; NEIL1 (BioGRID) [PMID 33961781]; NEK4 (IntAct/BioGRID) [PMID 25798074]; NELFB (BioGRID) [PMID 22863883]; NEPRO (BioGRID) [PMID 33961781]; NF2 (IntAct/BioGRID) [PMID 24981860]; NFX1 (BioGRID) [PMID 31059266]; NIFK (BioGRID) [PMID 33961781]; NKRF (BioGRID) [PMID 33961781]; NLRP7 (BioGRID) [PMID 33838681]; NMNAT1 (BioGRID) [PMID 33961781]; NMT1 (BioGRID) [PMID 22863883]; NOC3L (BioGRID) [PMID 33961781]; NOC4L (BioGRID) [PMID 33961781]; NOLC1 (BioGRID) [PMID 22939629]; NOM1 (IntAct) [PMID 21576267]; NONO (BioGRID) [PMID 24981860]; NOP14 (BioGRID) [PMID 33961781]; NOP16 (BioGRID) [PMID 24981860, 33961781]; NOP2 (BioGRID) [PMID 22939629]; NOP53 (BioGRID) [PMID 33961781]; NOP56 (IntAct/BioGRID) [PMID 12777385, 26496610]; NOP9 (BioGRID) [PMID 33961781]; NPM1 (IntAct/BioGRID) [PMID 26186194, 26496610, 28514442, 33961781, 34079125].
RPL23A interacts with NPM3 (IntAct/BioGRID) [PMID 24981860, 33961781]; NR2C2 (BioGRID) [PMID 30463901]; NSA2 (BioGRID) [PMID 33961781]; NSD1 (BioGRID) [PMID 33961781]; NSD2 (BioGRID) [PMID 33961781]; NSRP1 (BioGRID) [PMID 24981860]; NUDCD2 (BioGRID) [PMID 32665550]; NUDT21 (BioGRID) [PMID 24981860]; NUFIP2 (BioGRID) [PMID 24981860]; NUSAP1 (BioGRID) [PMID 24981860]; NVL (BioGRID) [PMID 33961781]; OBSL1 (BioGRID) [PMID 24711643]; PA2G4 (IntAct/BioGRID) [PMID 22863883, 32034140, 33479117]; PABPC4L (BioGRID) [PMID 33961781]; PACSIN1 (IntAct) [PMID 31413325]; PACSIN3 (IntAct/BioGRID) [PMID 17353931]; PAK1IP1 (BioGRID) [PMID 33961781]; PAK2 (IntAct) [PMID 17353931]; PAK4 (IntAct) [PMID 29100370]; PAN2 (BioGRID) [PMID 23398456]; PARN (BioGRID) [PMID 33961781]; PCDH7 (BioGRID) [PMID 36762613]; PCNA (IntAct) [PMID 26030842]; PDCD11 (BioGRID) [PMID 33961781]; PDZD8 (BioGRID) [PMID 35271311].
RPL23A interacts with PHB1 (BioGRID) [PMID 27025967]; PIAS1 (BioGRID) [PMID 34537242]; PIAS2 (BIND) [PMID 15580267]; PIH1D1 (BioGRID) [PMID 28515276]; PINK1 (BioGRID) [PMID 31300519]; PINX1 (IntAct/BioGRID) [PMID 17353931, 33961781]; POC5 (IntAct) [PMID 35709258]; POLR2A (BIND) [PMID 15546612]; POP1 (BioGRID) [PMID 24981860]; PPAN (BioGRID) [PMID 33961781]; PPIA (BioGRID) [PMID 22863883]; PPIL4 (BioGRID) [PMID 24981860]; PPP1CC (BioGRID) [PMID 30344098]; PPP1R10 (BioGRID) [PMID 24981860, 33961781]; PPT1 (BioGRID) [PMID 26217791]; PRC1 (BioGRID) [PMID 31586073]; PRDM10 (BioGRID) [PMID 33961781]; PRDM15 (BioGRID) [PMID 33961781]; PRKAB2 (IntAct) [PMID 24625528]; PRKN (BioGRID) [PMID 24244333, 32929329, 35256949]; PRKRA (BioGRID) [PMID 33961781]; PRPF8 (BioGRID) [PMID 28515276]; PRR11 (BioGRID) [PMID 26186194]; PSPC1 (BioGRID) [PMID 24981860, 35271311]; PSTPIP1 (IntAct/BioGRID) [PMID 17353931].
RPL23A interacts with PTEN (BioGRID) [PMID 31685992, 32249768]; PTPN6 (IntAct/BioGRID) [PMID 28675297, 31980649]; PUM3 (IntAct/BioGRID) [PMID 28514442, 33961781]; PURA (BioGRID) [PMID 33961781]; PURB (BioGRID) [PMID 33961781]; PYHIN1 (BioGRID) [PMID 28077445]; QARS1 (BioGRID) [PMID 22863883]; RACK1 (IntAct/BioGRID) [PMID 25901680, 29143818, 35271311]; RAD21 (BioGRID) [PMID 22145905]; RANBP9 (BioGRID) [PMID 34383978]; RARA (BioGRID) [PMID 26186194, 26496610, 28514442, 33961781, 34079125]; RBL2 (BIND) [PMID 15525513]; RBM19 (BioGRID) [PMID 33961781]; RBM28 (BioGRID) [PMID 33961781]; RBM34 (BioGRID) [PMID 33961781]; RBM39 (BioGRID) [PMID 28302793, 35271311]; RBM42 (BioGRID) [PMID 35271311]; RBM8A (BioGRID) [PMID 35271311]; RBPJ (BIND) [PMID 15546612]; RBX1 (BioGRID) [PMID 30349055]; RC3H1 (BioGRID) [PMID 26170170, 30209976]; RC3H2 (BioGRID) [PMID 30209976]; RCHY1 (BioGRID) [PMID 34091597]; RECQL4 (BioGRID) [PMID 29229926]; REST (BIND/BioGRID) [PMID 15035981, 27976729].
RPL23A interacts with RICTOR (IntAct/BioGRID) [PMID 21045808]; RIOK1 (BioGRID) [PMID 21081503]; RMND5A (BioGRID) [PMID 29911972]; RNF113A (BioGRID) [PMID 35819319]; RNF2 (BioGRID) [PMID 24457600]; RNF31 (BioGRID) [PMID 27545878]; RNF4 (BioGRID) [PMID 29180619]; RPF1 (BioGRID) [PMID 33961781]; RPL10 (IntAct/BioGRID) [PMID 22939629, 26344197, 26496610]; RPL10A (IntAct/BioGRID) [PMID 22939629, 25901680, 26344197, 29143818, 35831314]; RPL10L (IntAct/BioGRID) [PMID 22939629, 25901680, 29143818, 33479117]; RPL11 (IntAct/BioGRID) [PMID 22939629, 25901680, 26344197, 29143818, 33479117, 35271311 and 1 more]; RPL12 (BioGRID) [PMID 22939629, 26344197, 35831314]; RPL13 (IntAct/BioGRID) [PMID 22863883, 22939629, 25901680, 26344197, 29143818, 33479117 and 2 more]; RPL13A (IntAct/BioGRID) [PMID 25901680, 26344197, 29143818, 33479117]; RPL14 (IntAct/BioGRID) [PMID 22939629, 25901680, 26344197, 29143818, 33479117]; RPL15 (IntAct/BioGRID) [PMID 22863883, 22939629, 25901680, 26344197, 29143818, 33479117]; RPL17 (IntAct/BioGRID) [PMID 22939629, 25901680, 26344197, 29143818, 33479117, 33961781 and 1 more]; RPL18 (IntAct/BioGRID) [PMID 22863883, 22939629, 25901680, 26344197, 29143818, 33479117]; RPL18A (IntAct/BioGRID) [PMID 22939629, 25901680, 26344197, 28514442, 29143818, 33479117]; RPL19 (IntAct/BioGRID) [PMID 22863883, 22939629, 25901680, 26344197, 29143818, 32034140 and 2 more]; RPL21 (IntAct/BioGRID) [PMID 22863883, 22939629, 25901680, 26344197, 29143818, 33479117]; RPL22 (IntAct/BioGRID) [PMID 22939629, 25901680, 26344197, 29143818, 33479117, 35831314]; RPL23 (IntAct/BioGRID) [PMID 22939629, 25901680, 26344197, 29143818, 35831314]; RPL23AP32 (BioGRID) [PMID 33961781].
RPL23A interacts with RPL24 (IntAct/BioGRID) [PMID 22863883, 22939629, 25901680, 26344197, 29143818, 33479117 and 1 more]; RPL26 (IntAct) [PMID 25901680, 29143818, 32034140, 33479117]; RPL26L1 (BioGRID) [PMID 33961781]; RPL27 (IntAct/BioGRID) [PMID 25901680, 26344197, 29143818, 33479117, 35831314]; RPL27A (IntAct/BioGRID) [PMID 22939629, 25901680, 26344197, 29143818, 33479117]; RPL28 (IntAct/BioGRID) [PMID 25901680, 26344197, 29143818, 33479117]; RPL29 (IntAct/BioGRID) [PMID 22939629, 24981860, 25901680, 29143818, 33479117, 35831314]; RPL3 (IntAct/BioGRID) [PMID 22939629, 25901680, 26344197, 29143818, 33479117, 33961781]; RPL30 (IntAct/BioGRID) [PMID 22939629, 25901680, 26344197, 29143818, 33479117, 35831314]; RPL31 (IntAct/BioGRID) [PMID 22939629, 25901680, 26344197, 29143818, 35831314]; RPL32 (IntAct/BioGRID) [PMID 22939629, 25901680, 26344197, 29143818, 33479117]; RPL34 (IntAct/BioGRID) [PMID 25901680, 26344197, 29143818, 33479117]; RPL35 (IntAct/BioGRID) [PMID 22863883, 22939629, 24981860, 25901680, 26344197, 29143818 and 3 more]; RPL35A (IntAct/BioGRID) [PMID 25901680, 26344197, 29143818, 33479117]; RPL36 (IntAct/BioGRID) [PMID 22863883, 22939629, 25901680, 26344197, 29143818, 33479117]; RPL36A (IntAct) [PMID 25901680, 29143818, 33479117]; RPL36AL (BioGRID) [PMID 33961781]; RPL37 (IntAct/BioGRID) [PMID 25901680, 29143818, 33479117, 35831314]; RPL37A (IntAct/BioGRID) [PMID 22939629, 25901680, 26344197, 28514442, 29143818, 33479117 and 1 more]; RPL38 (IntAct/BioGRID) [PMID 22939629, 25901680, 26344197, 29143818, 32034140, 33479117 and 1 more]; RPL39 (IntAct) [PMID 25901680, 29143818, 33479117]; RPL3L (BioGRID) [PMID 26344197]; RPL4 (IntAct/BioGRID) [PMID 22939629, 25901680, 26344197, 29143818, 33479117, 35271311 and 1 more]; RPL41 (IntAct) [PMID 25901680, 29143818]; RPL5 (IntAct/BioGRID) [PMID 22939629, 25901680, 26344197, 29143818, 33479117, 35271311 and 1 more].